Organism: Homo sapiens
Source: Harmonizome dataset Reactome Pathways 2024
Set type: pathway
Association: protein-pathway associations from curated pathways
Measurement: association by literature curation

Genes (286):
ABL1 ACSL1 ACSS3 ACTB ACTL6A ADIPOQ AEBP2 AGPAT2 AJUBA AKAP8L ANGPTL4 ARID1A ARID1B ARID4B ASH2L ATF7IP BAZ1B BAZ2A BCL7A BCL7B BCL7C BOD1 BOD1L1 C19orf84 CBX3
CBX5 CCNC CCNH CD36 CDK5 CDK7 CDK8 CEBPA CHD3 CHD4 CIDEC CREBBP CXXC1 DDX21 DEK DGAT2 DNMT1 DNMT3A DNMT3B DNMT3L DPF1 DPF2 DPF3 DPY30 DR1
EED EHMT1 EHMT2 ELOVL5 EP300 ERCC2 ERCC3 ERCC6 EZH2 FABP4 GATAD2A GATAD2B GPAM GPS2 GSK3B GTF2H1 GTF2H2 GTF2H3 GTF2H4 GTF2H5 H2AB1 H2AC14 H2AC18 H2AC20 H2AC4
H2AC6 H2AC7 H2AJ H2AX H2AZ2 H2BC1 H2BC11 H2BC12 H2BC12L H2BC13 H2BC14 H2BC15 H2BC17 H2BC21 H2BC26 H2BC3 H2BC4 H2BC5 H2BC9 H3-3A H3C15 H3C8 H4C1 HCFC1 HCFC2
HDAC1 HDAC2 HDAC3 JARID2 KANSL1 KANSL2 KANSL3 KAT14 KAT2A KAT2B KAT8 KDM6A KMT2A KMT2B KMT2C KMT2D LIPE LPIN1 LPL MBD2 MBD3 MBIP MCRS1 MED1 MED10
MED12 MED13 MED14 MED16 MED17 MED20 MED23 MED24 MED27 MED30 MED31 MED4 MED6 MED7 MEN1 MGLL MNAT1 MORC2 MPHOSPH8 MTA1 MTA2 MTA3 MTF2 MTREX MYBBP1A
MYO1C NCOA1 NCOA2 NCOA3 NCOA4 NCOA6 NCOR1 NCOR2 OGT PAGR1 PAXIP1 PDK4 PEX11A PHF1 PHF19 PHF20 PHF20L1 PHLDA1 PIWIL4 PLIN1 PLIN2 PLIN4 PNPLA2 POLR1A POLR1B
POLR1C POLR1D POLR1E POLR1F POLR1G POLR1H POLR2E POLR2F POLR2H POLR2K POLR2L PPARG PPARGC1A PPARGC1B PPHLN1 PSIP1 RB1 RBBP4 RBBP5 RBBP7 RBM7 RRP8 RXRA SAP130 SAP18
SAP30 SAP30BP SAP30L SCD SCD5 SETD1A SETD1B SETDB1 SF3B1 SGF29 SIN3A SIN3B SIRT1 SMARCA2 SMARCA4 SMARCA5 SMARCB1 SMARCC1 SMARCC2 SMARCD1 SMARCD2 SMARCD3 SMARCE1 SPOCD1 SS18
SS18L1 SUDS3 SUMO2 SUV39H1 SUZ12 TADA2A TADA3 TAF1A TAF1B TAF1C TAF1D TASOR TASP1 TBL1X TBL1XR1 TBP TDG TET1 TET2 TET3 THRSP TRIM28 TTF1 UBE2I UBTF
UHRF1 WDR5 WDR82 YEATS2 ZCCHC8 ZNF136 ZNF141 ZNF224 ZNF257 ZNF264 ZNF273 ZNF28 ZNF30 ZNF317 ZNF320 ZNF324 ZNF331 ZNF33A ZNF354A ZNF382 ZNF418 ZNF425 ZNF454 ZNF519 ZNF534
ZNF547 ZNF610 ZNF649 ZNF669 ZNF680 ZNF708 ZNF765 ZNF778 ZNF816 ZNF93 ZZZ3

Gene set: Epigenetic regulation of gene expression
Link: https://reactome.org/PathwayBrowser/#/R-HSA-212165
